Organism: Homo sapiens
Source: Rat Genome Database disease ontology annotations
Evidence codes: IAGP association of genotype and phenotype; ISS sequence or structural similarity

Genes annotated directly (3):
- ACTL6B (actin like 6B): IAGP from ClinVar PMID:25741868
- PPARG (peroxisome proliferator activated receptor gamma): ISS from MouseDO
- BSCL2 (BSCL2 lipid droplet biogenesis associated, seipin): IAGP from OMIM; ISS from MouseDO

Disease: congenital generalized lipodystrophy type 2
A congenital generalized lipodystrophy that has material basis in an autosomal recessive mutation of BSCL2 on chromosome 11q12.3.
Identifier: DOID:0111136
Synonyms: Berardinelli-Seip congenital lipodystrophy type 2; Berardinelli-Seip syndrome; Berardinelli-Seip syndrome type 2; Brunzell syndrome BSCL2-related; CGL2; total lipodystrophy and acromegaloid gigantism
Parent terms: is a congenital generalized lipodystrophy
